# GM3 synthase deficiency ORPHA:370933

Organism: Homo sapiens
Source: Enrichr library Orphanet Augmented 2021
Set type: genes associated with a disease
Resource: http://www.orphadata.org/

Genes (101):
ABCD2 ANKRD44 ARHGEF3 ARHGEF6 ARL6IP5 ATP6V1B2 C1orf162 CAPN3 CCDC92 CDS2 CELF2 CEP85L CREBRF CSGALNACT2 CYLD CYRIA CYTH1 CYTH4 DOCK10 ELMO1 ELMO2 ERMN EVI2A EVI2B FCGR3A
FCHSD2 FNBP1 FYB1 GAS7 GIMAP4 GIMAP5 GIMAP7 GIMAP8 GIT2 GNG2 GPR155 GPR65 GPRIN3 HAVCR2 HVCN1 IDS IFFO1 IL10RA IL16 INPP4A IPCEF1 ITGAX KAT2B KCNA2 KCNA3
KLHDC1 LRRC8C LRRK2 LY86 LYST MAN1C1 MARCHF1 MARF1 MEGF9 MYO5A N4BP2L1 NAGK NLRP1 P2RX7 PAG1 PDE4B PIK3IP1 PLCL1 PLEKHO1 PLXNC1 PPP3CC PTPRE PTPRO RASSF2 RASSF4
RFTN1 RIPOR2 S100B SARAF SELPLG SGTB SH3BP5 SLA SLC9A9 SMAP2 SNX29 SSH2 ST3GAL5 ST8SIA4 STAT4 SYNE1 SYT11 TAGAP TERF2IP TM6SF1 TMOD2 VAMP4 WDR37 WIPF1 ZEB2
ZNF25
